# ibuprofen

Organism: Homo sapiens
Source: Harmonizome dataset GeneRIF Biological Term Annotations
Set type: biological term
Association: gene-biological term associations from literature-supported statements describing functions of genes
Measurement: association by literature curation

Genes (12):
- ALB (albumin)
- TP53 (tumor protein p53)
- PSIP1 (PC4 and SRSF1 interacting protein 1)
- TNFSF10 (TNF superfamily member 10)
- PTGS1 (prostaglandin-endoperoxide synthase 1)
- CYP2C9 (cytochrome P450 family 2 subfamily C member 9)
- PTGS2 (prostaglandin-endoperoxide synthase 2)
- TNFRSF10B (TNF receptor superfamily member 10b)
- APP (amyloid beta precursor protein)
- ASIC1 (acid sensing ion channel subunit 1)
- AQP2 (aquaporin 2)
- CYP2C8 (cytochrome P450 family 2 subfamily C member 8)
